# skeletal muscle satellite cell commitment

Organism: Mus musculus
Source: Gene Ontology annotations
Aspect: biological process
Evidence codes: IMP mutant phenotype

The process in which the developmental fate of a cell becomes restricted such that it will develop into a satellite cell.

Genes annotated directly (1):
- Pax7 (paired box 7): acts upstream of or within, IMP (occurs in skeletal musculature; results in commitment to skeletal muscle satellite cell) PMID:11030621

Identifier: GO:0014813
Parent terms: is a cell fate commitment; part of skeletal muscle satellite cell differentiation
